# axonal fasciculation (GO:0007413)

Organism: Caenorhabditis elegans
Source: WormEnrichr library GO Biological Process GeneRIF Predicted zscore
Set type: genes predicted for the term from their co-expression with genes already linked to it

Genes (200):
lam-1, agr-1, zfp-1, C08G9.2, exc-7, K09F5.6, fmi-1, ptp-3, klc-2, deb-1, F11D5.1, fln-2, scd-1, sma-1, igcm-1, fhod-1, unc-83, syg-1, R03H10.2, rig-1, osg-1, unc-44, lrk-1, noah-2, cwn-1,
gldi-9, F43B10.1, apl-1, igcm-3, jac-1, dlg-1, cdh-5, lam-2, jmjd-3.1, mab-20, ced-11, dip-2, F46H5.4, kpc-1, epi-1, arrd-4, alg-1, lam-3, syd-9, nlr-1, pat-2, mig-38, sax-3, frm-3, egl-30,
nsy-1, tsp-14, hum-4, sma-9, unc-5, D2005.6, wdr-62, col-99, C46C2.2, ddr-2, chd-7, F54C8.6, unc-53, cdh-9, Y75B8A.6, daf-19, lron-11, madd-2, cam-1, frm-5.1, eps-8, egl-19, clec-78, apa-2, unc-51,
R09E10.5, toe-4, ebax-1, lim-8, hlb-1, dex-1, toca-1, Y64G10A.7, F28E10.1, F53B3.3, attf-4, ptrn-1, coh-1, cbp-1, rrc-1, Y43F8C.3, W01C8.5, syg-2, plx-2, cfi-1, F14B4.1, myrf-2, F25F8.1, rpm-1, ten-1,
lin-17, mig-6, syd-1, W03G11.4, egl-46, cutl-28, mig-10, T28D6.4, dgn-1, ldb-1, igcm-2, ttyh-1, let-526, blmp-1, tmc-2, unc-73, ephx-1, ifa-3, ptp-1, F47G4.4, lin-59, nid-1, T19C4.1, mig-15, gogo-1,
Y39G10AR.11, bam-2, fmil-1, dre-1, sup-37, rig-3, hbl-1, C06B8.7, gpb-1, ajm-1, syd-2, cst-2, fdgt-1, B0393.5, hum-6, ptr-25, magi-1, tln-1, ncam-1, jph-1, ptrg-1, zoo-1, lad-2, spc-1, dys-1,
max-1, rga-9, cdh-3, daf-3, sdn-1, vab-10, F14B8.5, bug-1, unc-70, unc-112, ddr-1, B0198.3, frm-2, shn-1, lrch-1, rsf-1, sup-26, dep-1, lrp-2, unc-33, prmn-1, F10G8.8, ltd-1, atgp-1, ztf-6,
cdh-1, hst-3.2, slo-1, tag-278, zfh-2, acy-3, tub-2, crb-1, aex-3, rga-2, col-76, noah-1, grdn-1, F07A5.4, ZK287.1, chd-3, aat-3, F53B3.5, ttx-1, nab-1, atf-2, set-19, chts-1, sec-16A.2, vab-3
